Organism: Xenopus laevis
Source: Alliance of Genome Resources disease annotations
Evidence codes: IEA electronic annotation

Associated genes (1):
- trem2.S (triggering receptor expressed on myeloid cells 2 S homeolog): implicated via orthology, IEA based on TREM2 (Hsa)

Disease: Alzheimer's disease 17
An Alzheimer's disease that is characterized by an associated with mutations in the gene TREM2.
Identifier: DOID:0110049
Synonyms: AD17; Alzheimer disease 17; Alzheimer disease 17, late onset
Parent terms: is a monogenic disease; is a Alzheimer's disease
